Kinase: PRKCI (protein kinase C iota)
Species: Homo sapiens
Database: KEA3, PhosD.All library
Content: substrates predicted by PhosD

Predicted substrates (612):
HNRNPC, ADAR, HMGB1, SCYL3, CHEK2, EPAS1, SMARCA2, RFC1, BARD1, LATS1, RFWD3, SRSF7, E2F1, CUL4B, ABR, UTP18, MKRN3, EZR, MAPK7, WRN, UPF3A, MAP3K7, USP28, CDK1, ATR,
JAK1, SRSF3, PRKCZ, MCM4, SMAD2, SSB, CERT1, ZBTB44, DYRK1A, CD2AP, MAPK1, TEC, EIF3E, LIN28B, RDX, EPHA7, CTDP1, FHL1, CDC40, EZH2, DDB1, PXN, PRKAA1, MARK1, ERG,
PIK3R1, RAD18, FANCM, HNRNPA0, PAX6, WAS, SRSF10, DNM2, LMO4, PRRX1, FOXP1, PRKCI, PPIE, ADAP2, SMARCC2, RUFY1, SCAF11, TRIM46, RBM22, HNRNPL, TARBP2, LYN, HNRNPA2B1, MAP2K1, ELAVL1,
NOTCH1, TES, PTBP1, CELF1, MYLK, PML, DCUN1D1, ZMAT2, AGGF1, DAZAP1, CHD4, HNRNPM, NEK6, HNRNPD, CUL1, EIF4A3, SRSF4, GTF3C2, PLRG1, PARD6B, PTPN21, NUB1, CTTNBP2, DHX58, TIAL1,
LLGL2, TRA2B, EGFR, MYO1F, LIG4, TRIP6, RBM39, SEH1L, CHD1L, EIF4A2, STK38, ATF2, AKT1, UBQLN4, ARHGEF2, MAPK3, CRK, EIF2A, SPI1, SRPK3, RBFOX2, MITF, MTREX, TERF1, NEBL,
DGCR8, FBXO25, SP100, SOX10, SOX2, REST, DBNL, KSR1, CRX, PABPC4, MCM2, SREBF1, VAV3, STAU2, SRSF5, KDM1A, PRKCQ, GAB2, STK36, KLF5, SFPQ, AIM2, AURKA, CHD7, MEOX1,
MICAL3, SMARCE1, CUX1, TP73, WDR17, CDK7, HLTF, MXD4, BCL11A, ALX4, GRIP1, STRBP, FYN, IKBKB, RPS6KB1, ELP2, PRKDC, FGR, DVL3, ABL2, SQSTM1, RBM10, PRKCA, TRIM32, CDK2,
PRX, HNRNPR, MARK2, RPA3, ZRANB2, ZNF638, TRAF5, ADAP1, STK11, H1-1, ZBTB1, ZBTB25, CHUK, CUL5, HOXC4, RPA2, TP53BP1, MATR3, KLF2, SMAD9, SH2D4A, SMG1, NFKBIA, SGK1, MYB,
WNK1, COPA, TP63, ERCC3, NSD2, LATS2, AHNAK, NUMB, PRKCE, RBMX, PTK2, DICER1, CCDC124, HIC1, RBX1, MCM5, MCM6, RPS11, ZEB2, GLS, RBBP7, SF3B3, PRKD1, DDX46, TNK2,
EPHB3, TRA2A, THOC6, HOXA3, PRKCG, ZRSR2, ASAP2, CDK12, GRB2, ZDHHC17, RBM14, BRAF, TRAF6, TAOK1, DDX23, NCK1, MLXIPL, FES, SNRNP70, WDR3, ZIC1, NOTCH4, FER, ROCK2, DHX30,
PDGFRB, SRSF2, DLG1, NHERF2, LRSAM1, HIPK3, SH3PXD2A, PA2G4, CAMK2B, RBM26, ZHX1, RPS2, SMARCC1, PAX3, EDC4, GTF2H1, CDK3, NCK2, DDX17, TAF15, BMX, HIPK2, NCOA3, RNF41, RASGRF1,
HOXB9, CENPB, SORBS2, LIMA1, NFKBIB, PPP1R12A, KIF13B, CSNK1G2, NFKB1, STAT1, CDC5L, PAN2, LCK, ACIN1, HNRNPAB, MAPK8IP2, MAP4K1, RCHY1, SMAD3, SRSF11, BTRC, MAP3K1, DGKZ, NCOR1, MAPK10,
CHEK1, ELF5, SPTA1, PARD6A, DDX18, FEM1B, MAP2K5, ABL1, TRAF2, VAV1, PDPK1, CSNK1A1L, RBBP4, IGF2BP2, TJP1, EIF2AK2, DYNC1I2, CSNK2A1, PAX5, RNF14, CDK6, WASL, RALY, CTTN, GAB1,
BBX, SREK1, SNRNP40, ORC1, EIF2S1, MYCN, HNRNPA1, PALS1, POU3F3, HNRNPCL1, SMARCA4, PIM1, EGR2, POU5F1, MNT, SPTAN1, EIF3A, SRSF1, MYC, GSK3B, U2SURP, MYO10, MXD1, GEMIN5, RPA4,
NHERF1, EIF4B, IKBKE, CHD3, PRRX2, HIF1A, STAT5B, SHANK2, PARP1, SCAF4, MPP3, BCAR1, PRKRA, FBXO31, PAK1, MET, CAMK1, RPS24, LIMCH1, ETS1, SCYL2, RBM15, GTF2E2, CDK4, SIX3,
WDR82, SP1, BMI1, CSNK1A1, SNTB2, ZNF689, SYNCRIP, HNRNPA3, ATM, MYO1E, ZFR, SORBS1, ZNF827, SNRNP200, BLM, TOLLIP, SPTBN1, HNRNPDL, MARK4, ZNF346, FHL3, RNPS1, SRPK2, CDK11B, NFKB2,
OTUB1, RNF2, TGFBR1, RBM48, PHLPP2, SRSF6, CDKN2A, ZIC2, PCGF6, ALYREF, RECQL5, SMAD4, SYK, BRCA1, SRPK1, PARD3, PRPF19, MDM4, WDR33, MTA1, DNM1, DHX15, STAT6, VASP, EED,
AURKB, YBX1, LONRF3, LARP1, WDR83, BUB3, MAP3K14, HNRNPF, UPF3B, METAP2, MSI2, PLK1, WDHD1, RPS6KC1, CDK9, ESRP2, DVL2, ELOA, HHEX, MYBL1, RAD23B, PNKP, RBM25, POU3F2, BTK,
PBX1, GRK5, ZFPM2, TARDBP, KDM2A, PABPC1, TLE1, SREBF2, PAK2, TRIM55, MEIS1, CPSF7, MLX, GZF1, ASAP1, EPB41L3, ENAH, CUL4A, TCF12, ANKZF1, MCM7, DHX36, CDK5, VPS11, STAT3,
SF3A2, RBBP6, MIDEAS, POLDIP3, AKAP8, STRN, TRIM28, ERBB2, RAI14, LIG3, ZNF384, DDX1, BCL11B, FBXW7, ASB13, SUZ12, CSNK2A2, POU1F1, HSF1, NXF1, PRKCH, SRC, TAB2, PARD6G, HNRNPH1,
BIN1, KDR, FGD1, DDX5, BCR, MARK3, PAXIP1, NF2, ANKRD28, BCL6, YBX3, CBLL1, CDK19, RAVER1, MAP3K3, NBN, FUS, RBM4, MSN, NMI, SH3GLB1, MYOD1, RBM8A, LMO7, RPA1,
SHPRH, TTN, RIPK2, BAIAP2, STAT5A, MTOR, SRBD1, FBH1, PRKAR2A, PHLPP1, TBC1D2B, U2AF1, GTF2H2, ELF2, TDP2, TCF3, IGF2BP3, PPARGC1A, HCK, TYK2, STRAP, ILF3, EEF2K, DOCK4, PRKAR1A,
ZNF16, SMARCA5, PAX8, EWSR1, LASP1, DNAAF10, RIOK1, NEDD9, RNF146, LRRK2, MTA2, MLXIP, MED16, DTX3L, NFX1, WDR77, RPL8, SNAP23, COP1, CUL2, ITK, MAPK14, STK38L, DAB2IP, RACK1,
FBXO6, GATA3, DDX3X, TTC3, H1-2, FRS2, ECT2, ROCK1, ANKRD7, PATJ, BCL3, MNAT1, MDC1, DHX9, MPRIP, CUL3, LLGL1, SH3KBP1, XRCC1, SRSF9, GLI1, IRAK1, DNMT1, FARSA, NONO,
MAP3K5, RBM27, TAL1, SMARCAL1, RIN1, RAPGEF2, SMAD1, ETS2, STAU1, HNRNPH2, NUCLEOLIN, EPHB2
